Gene list: PMC3387258-pone.0039732.s002.xls-table S1-UP-REGULATION VS CTR
Species: Homo sapiens
Database: Enrichr library Rummagene signatures
Study: PMC3387258
Set type: gene sets mined from supplementary tables of open-access papers
Resource: https://rummagene.com/

Labelled up (300):
P2RX6, B4GALT3, DCAF12, RXRA, TOM1L2, TMEM94, RNF123, TNRC6A, PIP4P1, TOM1, SPATS2L, SLFN5, SLC35E2B, PLPP7, SETD7, RWDD2B, RAB1C, YIPF6, ANKRD40, ADI1, PABPC4, GPATCH8, EPS15L1, TSC2, NUDCD3,
CD99L2, TBC1D1, MCFD2, ACTR1A, KIAA0319L, ULK1, RAB1B, USF1, KPNA6, HDAC5, AKAP7, FHOD1, ABCD1, BCL7B, CLINT1, ACACB, TUT4, FLII, EPB41, ERCC3, PNPLA6, KBTBD7, CHUK, GDE1, CRKL,
SRPK3, HDLBP, ECPAS, DAAM2, SRPRA, CENPV, TRIP10, QDPR, FBXO34, SMPD1, POLE, DUSP3, DCAF6, POMT1, ZCCHC2, RYR1, TESK1, ZNF358, YIPF7, CAPN3, CDYL, ANKRD23, SP3, JPH2, RELT,
SPEG, KCNJ11, JUP, ARF6, CWC25, MID1IP1, UBE2L3, STK40, SRF, DCAF10, STARD3, PARM1, RNPS1, SNED1, COG4, ZBTB47, SLC35E2A, MED16, HOOK3, APEH, MED25, SBF1, SLC38A3, PNPLA7, STAG1,
ACTN3, CTPS2, PKD1L1, SRCAP, SCN1B, KBTBD12, RPUSD3, RBM14-RBM4, CCNL2, TRIM28, CYB561A3, SORBS3, DPP9, IMP4, FOXP4, PAX3, SYNPO, FURIN, DPP7, TFDP2, ABCF2, AMFR, TFEB, MYH14, SEMA4D,
CBX7, CNTLN, EPN1, DNM2, PSKH1, NIBAN1, SLC22A23, SF3A1, RNF31, CARM1, CD38, NSFL1C, KLHL29, HBS1L, IQSEC1, BCAS3, NFIC, PREP, SCYL1, CCDC69, PPP6R2, ABCC1, DEPTOR, MCOLN1, TMEM237,
MAN2A2, POLR2E, UBE2L5, PILRB, TSPYL6, CIZ1, NEURL4, GPRC5B, EFEMP2, VPS4A, RNF41, SUPT6H, MLXIP, TNIP2, AR, NXN, DICER1, ZNF143, CARS2, INO80D, CERK, TAF10, GTF3C5, UBL4A, DAB2IP,
HDAC11, CRTC2, SSNA1, BRPF1, RHOD, NT5DC1, CACNA1S, FBXO32, ZNF777, ZCCHC14, NRAP, FAM89B, UBR3, NEK9, AP3D1, PPP1CC, KLHL30, ATL2, EEF2K, BLTP3A, NFRKB, FBXW4, PHF2, LTBP3, MLEC,
RORC, EMD, SAP30L, ZBTB18, PRDM10, PORCN, SLC25A23, EML1, CRY2, RPS6KB1, RPTOR, DES, PTOV1, PATJ, USP8, CDKN1B, KIF1C, OBSCN, ADK, ZNF592, GRAMD1A, AGO1, IKZF4, STOML2, VPS13D,
SLC48A1, TRDN, ALG1L2, ZNF652, TRAPPC9, PRKN, CEP85, TMEM109, MKNK2, MPRIP, DUSP7, TSPYL1, KEAP1, TMUB1, TMEM143, UBE3C, ACOX2, RGP1, ABLIM2, MAF1, ST3GAL3, CALCOCO2, AGPAT3, HDAC4, RAPSN,
FARP2, DNMT3A, PMEPA1, UBQLN1, ATG4D, LRRC41, ALG1, CLCN1, BHMT2, WDTC1, SAMD4A, RGN, CTDSP1, SNTA1, MAZ, MECP2, THOC5, MYLK2, KANSL3, TNS1, ME1, CREG1, RBM14, EIF1AD, TARS3,
SLC2A8, MOCS1, STK25, OCRL, RETREG3, ATP2B2, TNRC6C, EIF4E3, EGF, SP1, ZBTB4, UBXN6, PXN, RB1CC1, FAM53C, NPRL2, SLC25A39, ABCB6, ATG9A, ZFHX3, CLCN4, IDE, RAF1, GATAD2B, ABCF2-H2BK1
